Transcription factor: ztf-2 (Zinc finger protein ztf-2) (part 4 of 4)
Species: Caenorhabditis elegans
Database: TF2DNA, genes with a predicted binding site upstream

Predicted targets, continued:
T02B11.9, T02C1.1, T02C1.2, T02C5.1, T02D1.8, T02E1.2, T02E1.7, T02E1.8, T02E9.5, T02E9.6, T02G5.11, T02G5.14, T02G5.3, T02G5.4, T02G5.7, T02G6.3, T02G6.5, T02G6.6, T02H6.1, T02H6.10, T02H6.3, T02H6.4, T02H6.5, T02H6.6, T02H6.8,
T03E6.2, T03E6.9, T03F1.11, T03F6.10, T03F6.3, T03F6.4, T03F6.6, T03F7.6, T03G6.1, T03G6.3, T04A11.2, T04A11.5, T04A6.1, T04A6.2, T04A6.5, T04A8.18, T04A8.7, T04B2.3, T04B2.8, T04C10.3, T04C12.11, T04C9.1, T04C9.3, T04D1.2, T04D3.8,
T04F3.1, T04F3.3, T04F3.4, T04F3.5, T04F8.2, T04F8.7, T04H1.5, T05A10.6, T05A12.3, T05A7.11, T05A7.3, T05A7.6, T05A8.2, T05B11.7, T05B4.10, T05B4.12, T05B4.13, T05B4.4, T05B4.9, T05B9.2, T05C1.1, T05C1.2, T05C1.5, T05C12.15, T05C12.4,
T05C12.8, T05C12.9, T05C3.2, T05D4.2, T05D4.5, T05E12.6, T05E7.4, T05F1.11, T05F1.13, T05F1.15, T05F1.2, T05F1.5, T05F1.7, T05F1.9, T05G5.1, T05G5.4, T05G5.5, T05H10.4, T05H4.11, T05H4.15, T05H4.3, T05H4.4, T06A10.106, T06A10.2, T06A4.1,
T06C10.3, T06C12.11, T06C12.9, T06D10.3, T06D4.1, T06D4.2, T06D8.2, T06D8.9, T06E4.5, T06E4.7, T06E6.10, T06E6.15, T06F4.3, T06G6.5, T06H11.2, T07A5.1, T07A9.12, T07C12.10, T07C4.12, T07C4.3, T07D10.3, T07D3.2, T07D3.9, T07D4.2, T07E3.2,
T07F10.3, T07F10.5, T07F12.1, T07F12.2, T07F8.1, T07F8.4, T07G12.8, T07H3.10, T07H3.7, T07H6.4, T08B1.1, T08B1.4, T08B2.11, T08B2.12, T08B2.15, T08D10.3, T08D10.4, T08D10.5, T08D2.4, T08D2.5, T08D2.6, T08D2.8, T08E11.1, T08E11.8, T08G11.3,
T08G3.13, T08G3.6, T08G5.1, T08G5.15, T08G5.3, T08G5.7, T08H10.3, T09A5.14, T09A5.15, T09A5.4, T09A5.5, T09B4.2, T09B4.3, T09B4.4, T09B4.7, T09B4.8, T09B9.1, T09D3.8, T09D3.9, T09E11.10, T09E11.12, T09E11.3, T09E11.6, T09E11.9, T09F3.4,
T09F5.10, T09F5.20, T10B10.4, T10B10.8, T10B11.4, T10B11.5, T10B5.10, T10B5.2, T10B5.3, T10B5.4, T10B5.7, T10C6.10, T10C6.15, T10C6.16, T10C6.2, T10C6.6, T10C6.7, T10D4.14, T10E9.1, T10E9.4, T10E9.5, T10E9.6, T10F2.2, T10F2.5, T10G3.2,
T10G3.8, T10H10.2, T10H9.8, T11B7.1, T11F8.1, T11F8.4, T11F8.5, T11F9.1, T11F9.10, T11F9.21, T11G6.4, T11G6.7, T12A2.3, T12A2.5, T12A7.10, T12B3.2, T12B3.3, T12B5.14, T12B5.15, T12C9.7, T12D8.5, T12G3.2, T12G3.4, T12G3.6, T13B5.9,
T13C2.2, T13C2.3, T13C5.6, T13C5.7, T13C5.9, T13F2.4, T13F2.6, T13F3.6, T13F3.8, T13F3.9, T13G4.1, T13G4.7, T13H5.1, T13H5.8, T14A8.2, T14B4.1, T14B4.3, T14B4.5, T14B4.8, T14B4.9, T14G10.8, T14G8.2, T15B12.1, T15B7.10, T15B7.14,
T15B7.15, T15B7.8, T15D6.11, T15D6.8, T15D6.9, T15H9.4, T15H9.5, T16A1.4, T16G1.13, T16G1.18, T16G1.3, T16G1.5, T16G1.6, T16G1.9, T16G12.1, T16G12.10, T16G12.4, T16G12.6, T16H12.1, T16H12.13, T16H12.2, T16H12.3, T19A6.1, T19A6.4, T19B10.12,
T19B10.2, T19B4.5, T19C3.2, T19C3.3, T19C3.4, T19C4.24, T19C4.5, T19C9.8, T19D12.2, T19D12.3, T19D12.5, T19D12.9, T19D7.5, T19E7.6, T19H12.2, T19H5.7, T20B12.3, T20B12.4, T20B12.5, T20B12.7, T20B3.1, T20B3.14, T20B6.1, T20D3.6, T20D4.10,
T20D4.11, T20D4.12, T20D4.13, T20D4.15, T20D4.17, T20D4.19, T20D4.20, T20D4.3, T20D4.4, T20D4.7, T20D4.9, T20F5.4, T20F5.7, T20F7.5, T20G5.9, T21B10.4, T21C12.8, T21C9.13, T21C9.6, T21D12.12, T21E3.2, T21E8.5, T21E8.6, T21E8.7, T21G5.2,
T21H3.5, T21H8.5, T22B2.1, T22B2.2, T22B2.3, T22B3.3, T22B7.3, T22B7.4, T22B7.7, T22B7.8, T22C1.12, T22C8.4, T22D1.18, T22D1.2, T22F3.10, T22F3.12, T22F3.7, T22F3.8, T22F7.1, T22G5.1, T22G5.3, T22H2.4, T23B3.2, T23B3.6, T23B5.3,
T23B5.4, T23B7.2, T23C6.4, T23D5.3, T23E1.1, T23E1.2, T23E7.6, T23F2.2, T23F2.3, T23F2.5, T23F4.1, T23F4.5, T23G11.11, T23G4.127, T23G4.2, T23G5.2, T24A6.1, T24A6.16, T24A6.17, T24A6.2, T24A6.7, T24C12.3, T24C2.3, T24C2.5, T24C4.5,
T24D1.3, T24D3.2, T24D5.1, T24D5.2, T24D5.3, T24D5.6, T24D8.6, T24E12.1, T24E12.13, T24E12.2, T24E12.3, T24E12.6, T24F1.4, T24G10.2, T24H10.4, T25B2.2, T25B6.1, T25B6.3, T25B6.4, T25B9.1, T25B9.11, T25B9.12, T25B9.2, T25B9.8, T25D1.2,
T25D1.3, T25D10.1, T25D10.4, T25E12.14, T25E4.2, T25F10.3, T25F10.4, T25G12.13, T25G12.2, T25G12.6, T25G3.1, T25G3.3, T26A5.2, T26A5.6, T26C11.3, T26C11.4, T26C11.8, T26C12.2, T26C12.3, T26C5.2, T26C5.3, T26E3.10, T26E3.4, T26E3.5, T26E3.6,
T26E4.10, T26E4.2, T26E4.4, T26E4.9, T26F2.1, T26G10.1, T26G10.3, T26G10.8, T26G10.9, T26H5.10, T26H5.11, T26H5.4, T26H8.4, T26H8.5, T27A1.2, T27A10.5, T27A3.5, T27A3.8, T27A8.4, T27A8.5, T27A8.7, T27C10.8, T27C5.10, T27C5.12, T27D12.6,
T27E4.5, T27E4.7, T27E7.1, T27E7.4, T27E7.9, T27F6.1, T27F6.6, T28A11.13, T28A11.16, T28A11.17, T28A11.18, T28A11.19, T28A11.2, T28A11.22, T28A11.4, T28A11.5, T28A11.6, T28A8.2, T28A8.3, T28A8.6, T28A8.8, T28B11.1, T28B8.3, T28C12.2, T28C12.5,
T28C6.10, T28C6.11, T28C6.3, T28C6.7, T28D6.4, T28D6.5, T28D9.12, T28F12.1, T28F3.8, T28F3.9, T28F4.1, T28F4.3, T28F4.4, T28H11.7, tab-1, tac-1, taco-1, taf-11.1, taf-11.2, taf-11.3, taf-2, taf-4, taf-5, taf-6.1, taf-7.1,
taf-7.2, taf-9, tag-10, tag-115, tag-123, tag-124, tag-131, tag-138, tag-151, tag-18, tag-191, tag-229, tag-243, tag-273, tag-280, tag-281, tag-290, tag-293, tag-307, tag-325, tag-329, tag-340, tag-342, tag-343, tag-344,
tag-65, tag-72, tag-77, tag-96, tald-1, tass-1, tat-1, tat-2, tat-3, tat-5, tat-6, tatn-1, tax-2, tax-4, tax-6, tba-1, tba-7, tba-8, tbb-1, tbb-6, tbc-1, tbc-12, tbc-13, tbc-14, tbc-17,
tbc-18, tbc-2, tbc-20, tbc-6, tbc-7, tbca-1, tbcd-1, tbce-1, tbp-1, tbx-2, tbx-30, tbx-31, tbx-32, tbx-33, tbx-35, tbx-36, tbx-38, tbx-39, tbx-41, tbx-42, tbx-7, tbx-8, tcab-1, tcer-1, tcl-2,
tct-1, tctn-1, tdc-1, tdo-2, tdpo-1, tdpt-1, teg-1, teg-4, ten-1, tent-5, tep-1, test-1, tex-2, tfg-1, tftc-1, tftc-5, tgn-38, tgs-1, tgt-2, thn-1, thn-4, thn-5, thn-6, thoc-1, thoc-2,
thoc-7, thum-1, tiam-1, tiar-2, tif-1A, timm-17B.2, timm-23, tin-10, tipn-1, tir-1, tkr-1, tkr-2, tli-1, tlk-1, tmbi-4, tmc-1, tmc-2, tmd-2, tmed-1, tmed-10, tmed-12, tmed-4, tmem-120, tmem-131, tmem-132,
tmem-135, tmem-17, tmem-208, tmem-218, tmem-231, tmem-24, tmem-39, tmyb-1, tni-1, tni-4, tns-1, tnt-2, tnt-3, toc-1, toca-2, toe-1, toe-2, toe-4, tofu-1, tofu-4, tofu-5, tom-1, tomm-70, top-2, top-3A,
top-3B, tph-1, tps-1, tpst-1, tpst-2, tra-2, tra-3, trap-2, trcs-1, trcs-2, tre-2, tre-3, tre-4, tres-1, trf-2, trh-1, tric-1B.1, tric-1B.2, trim-21, trip-4, trm-2A, trm-61A, trp-2, trpa-1, trpl-4,
trpp-11, trpp-4, trpp-5, trpp-8, trpp-9, trt-1, trul-1, trx-2, trx-4, trx-5, try-1, try-10, try-12, try-14, try-15, try-16, try-3, try-4, try-5, try-7, try-8, try-9, tsct-1, tsen-2, tsen-34,
tsp-1, tsp-10, tsp-11, tsp-12, tsp-13, tsp-17, tsp-18, tsp-19, tsp-20, tsp-3, tsp-9, tspo-1, tsr-1, tsr-2, ttb-1, ttbk-2.1, ttbk-3, ttbk-4, ttbk-5, ttbk-8.1, ttbk-8.2, ttc-36, ttc-39B, ttc-7, tth-1,
ttll-11, ttll-12, ttll-5, ttm-2, ttr-1, ttr-12, ttr-17, ttr-19, ttr-2, ttr-24, ttr-25, ttr-28, ttr-30, ttr-32, ttr-34, ttr-35, ttr-4, ttr-40, ttr-44, ttr-45, ttr-46, ttr-48, ttr-49, ttr-5, ttr-51,
ttr-52, ttr-53, ttr-56, ttr-57, ttr-58, ttr-7, ttr-9, ttx-1, ttx-3, ttx-7, ttyh-1, tufm-1, tufm-2, tut-1, twf-2, twk-11, twk-13, twk-16, twk-17, twk-18, twk-2, twk-20, twk-23, twk-25, twk-26,
twk-30, twk-37, twk-39, twk-4, twk-42, twk-43, twk-45, twk-46, twk-48, twk-49, twk-5, twk-8, twnk-1, txdc-12.1, txdc-15, txdc-9, txt-1, txt-11, txt-14, txt-18, txt-19, txt-3, txt-4, txt-5, txt-6,
txt-8, tyms-1, tyr-1, tyr-3, tyr-4, tyr-6, tyra-2, tyra-3, uad-2, uaf-1, uba-1, uba-5, ubc-14, ubc-17, ubc-18, ubc-25, ubc-3, ubc-7, ubc-8, ubh-1, ubh-3, ubl-5, ubq-1, ubq-2, ubql-1,
ubr-4, ubxn-1, ubxn-2, ubxn-3, ubxn-4, ubxn-5, ucr-1, ucr-2.1, ucr-2.2, ucr-2.3, uev-2, uev-3, ufbp-1, ufd-3, ufl-1, ufm-1, uggt-2, ugt-1, ugt-12, ugt-13, ugt-15, ugt-16, ugt-17, ugt-19, ugt-2,
ugt-20, ugt-21, ugt-22, ugt-26, ugt-27, ugt-3, ugt-32, ugt-36, ugt-37, ugt-42, ugt-43, ugt-44, ugt-45, ugt-46, ugt-47, ugt-49, ugt-51, ugt-53, ugt-57, ugt-58, ugt-59, ugt-61, ugt-62, ugt-63, ugt-64,
ugt-65, ugt-8, ugt-9, uig-1, ule-3, ule-4, ulp-1, ulp-2, ulp-3, ulp-4, ulp-5, umps-1, unc-1, unc-101, unc-103, unc-104, unc-105, unc-108, unc-11, unc-112, unc-115, unc-119, unc-120, unc-122, unc-130,
unc-14, unc-15, unc-16, unc-2, unc-22, unc-23, unc-24, unc-25, unc-29, unc-32, unc-36, unc-41, unc-43, unc-44, unc-45, unc-46, unc-47, unc-49, unc-5, unc-51, unc-52, unc-53, unc-57, unc-58, unc-63,
unc-68, unc-7, unc-70, unc-71, unc-73, unc-76, unc-77, unc-79, unc-82, unc-85, unc-86, unc-87, unc-9, unc-94, unc-96, unc-97, unc-98, ung-1, unk-1, upb-1, upp-1, urb-1, uri-1, urm-1, use-1,
uso-1, usp-14, usp-3, usp-33, usp-39, usp-4, usp-46, usp-5, utp-11, utp-14, utp-20, uvs-1, vab-1, vab-10, vab-19, vab-2, vab-23, vab-3, vab-9, vamp-7, vang-1, vars-1, VC5.1, VC5.2, vdac-1,
vem-1, vep-1, vep-2, ver-1, ver-2, ver-3, vet-1, vet-2, vet-6, vglu-3, vha-1, vha-12, vha-13, vha-14, vha-18, vha-2, vha-3, vha-4, vha-5, vhl-1, vhp-1, vig-1, vit-2, vit-4, vit-5,
vkmt-1, vms-1, vps-13D, vps-18, vps-2, vps-20, vps-24, vps-25, vps-33.1, vps-34, vps-35, vps-36, vps-37, vps-4, vps-45, vps-50, vps-51, vps-53, vps-54, vps-60, vrk-1, vrp-1, vsra-1, vti-1, VW02B12L.2,
vwa-8, VY10G11R.1, VY35H6BL.1, VY35H6BL.2, W01A11.1, W01A11.7, W01A8.8, W01B11.1, W01B6.4, W01B6.5, W01C8.1, W01C8.5, W01C9.2, W01D2.6, W02A2.8, W02B12.1, W02B12.12, W02B12.13, W02B12.16, W02B3.7, W02B8.1, W02C12.2, W02D3.12, W02D3.4, W02D7.11,
W02D7.12, W02D7.5, W02D7.6, W02D7.8, W02D9.2, W02D9.6, W02D9.7, W02D9.8, W02D9.9, W02G9.10, W02H3.3, W02H5.1, W02H5.11, W02H5.5, W02H5.8, W03A5.4, W03C9.1, W03C9.2, W03C9.5, W03C9.6, W03D2.11, W03D2.6, W03D8.1, W03D8.10, W03D8.2,
W03D8.3, W03F11.4, W03F11.5, W03F8.6, W03F9.1, W03F9.11, W03F9.2, W03F9.4, W03F9.9, W03G1.2, W03G11.2, W03G11.4, W03G9.5, W03G9.9, W03H9.1, W04A4.6, W04A8.1, W04A8.6, W04B5.1, W04B5.2, W04B5.6, W04C9.2, W04C9.4, W04D12.1, W04E12.3,
W04E12.4, W04E12.9, W04G3.11, W04G3.12, W04G5.10, W04G5.16, W04G5.3, W04G5.4, W04G5.7, W04H10.1, W04H10.5, W04H10.6, W05B10.4, W05B10.6, W05B2.2, W05B2.7, W05B5.1, W05E10.5, W05F2.4, W05F2.7, W05G11.2, W05H12.2, W05H12.4, W05H5.1, W05H5.2,
W05H9.2, W05H9.3, W05H9.4, W06A11.4, W06A7.4, W06B4.1, W06B4.2, W06D11.1, W06E11.1, W06F12.2, W06G6.10, W06G6.12, W06G6.15, W06G6.2, W06G6.21, W07A12.4, W07B8.3, W07B8.4, W07E11.1, W07E6.5, W07G1.1, W07G1.7, W07G4.5, W08A12.2, W08D2.11,
W08E12.2, W08E12.5, W08E12.7, W08F4.1, W08F4.10, W08F4.11, W08F4.12, W08F4.13, W08F4.3, W08F4.5, W08G11.3, W09B6.4, W09B6.5, W09C2.7, W09C2.8, W09C3.2, W09C3.8, W09C5.1, W09C5.12, W09D10.4, W09D10.5, W09D6.1, W09D6.5, W09G12.10, W09G12.6,
W09G12.9, W09G3.6, W09G3.8, W09H1.1, W09H1.3, W09H1.4, W10C4.1, W10C8.4, W10C8.5, W10C8.6, W10G11.1, W10G11.17, W10G11.19, W10G11.2, W10G11.3, W10G11.4, W10G6.1, wac-1.2, wago-1, wago-10, wago-11, wago-2, wago-4, wapl-1, warf-1,
wars-1, wbp-11, wbp-2, wbp-4, wdfy-3, wdr-12, wdr-20, wdr-37, wdr-4, wdr-48, wdr-5.1, wdr-5.3, wdr-62, wdr-83, wee-1.1, wht-1, wht-3, wht-5, wht-6, wnk-1, wrb-1, wrm-1, wrn-1, wrt-1, wrt-6,
wrt-9, wshc-4, wshc-5, wsp-1, wve-1, xbp-1, xbx-1, xbx-4, xbx-9, xnd-1, xnp-1, xol-1, xpa-1, xpd-1, xpf-1, xpo-2, xpo-7, xrn-1, xtr-1, Y102A11A.1, Y102A11A.2, Y102A11A.3, Y102A11A.5, Y102A11A.9, Y102A5C.2,
Y102A5C.27, Y102A5C.36, Y102A5C.40, Y102E9.3, Y102E9.5, Y102E9.6, Y105C5A.10, Y105C5A.12, Y105C5A.1268, Y105C5A.1272, Y105C5A.1274, Y105C5A.1285, Y105C5A.15, Y105C5A.22, Y105C5A.24, Y105C5A.508, Y105C5B.1, Y105C5B.1413, Y105C5B.1418, Y105C5B.15, Y105C5B.18, Y105C5B.19, Y105C5B.23, Y105C5B.3, Y105C5B.5,
Y105C5B.9, Y105E8A.1, Y105E8A.20, Y105E8A.21, Y105E8A.24, Y105E8A.27, Y105E8A.29, Y105E8B.11, Y105E8B.6, Y105E8B.7, Y106G6D.2, Y106G6D.4, Y106G6D.6, Y106G6D.8, Y106G6E.4, Y106G6G.2, Y106G6H.16, Y106G6H.6, Y106G6H.8, Y108F1.1, Y108F1.5, Y108G3AL.2, Y10G11A.1, Y10G11A.90, Y110A2AL.1,
Y110A2AL.10, Y110A2AL.2, Y110A2AL.5, Y110A2AL.6, Y110A2AM.1, Y110A2AM.4, Y110A7A.21, Y110A7A.9, Y111B2A.1, Y111B2A.12, Y111B2A.2, Y111B2A.21, Y111B2A.27, Y113G7A.12, Y113G7A.16, Y113G7B.12, Y113G7B.15, Y113G7B.27, Y113G7C.1, Y116A8A.2, Y116A8A.4, Y116A8A.7, Y116A8B.1, Y116A8B.4, Y116A8C.1,
Y116A8C.23, Y116A8C.24, Y116A8C.27, Y116A8C.29, Y116A8C.3, Y116A8C.37, Y116A8C.38, Y116A8C.44, Y116A8C.463, Y116A8C.49, Y116A8C.9, Y116F11A.6, Y116F11B.11, Y116F11B.13, Y116F11B.14, Y116F11B.6, Y116F11B.8, Y119C1B.11, Y119C1B.12, Y119C1B.3, Y119D3B.14, Y11D7A.10, Y11D7A.3, Y11D7A.5, Y11D7A.8,
Y12A6A.1, Y13C8A.2, Y14H12B.1, Y15E3A.3, Y15E3A.5, Y16B4A.2, Y17D7B.2, Y17D7B.3, Y17D7C.1, Y17D7C.2, Y17D7C.6, Y17G7B.12, Y17G7B.19, Y17G7B.22, Y17G7B.3, Y17G7B.8, Y17G9A.2, Y17G9A.3, Y17G9A.4, Y18D10A.11, Y18D10A.2, Y18D10A.23, Y18D10A.26, Y18H1A.15, Y18H1A.2,
Y18H1A.8, Y18H1A.9, Y19D10A.1, Y19D10A.10, Y19D10A.17, Y19D10A.2, Y19D10A.5, Y19D10A.8, Y19D10B.1, Y19D10B.4, Y19D10B.6, Y19D2B.1, Y19D2B.2, Y20C6A.4, Y20F4.8, Y22D7AL.12, Y22D7AL.15, Y22D7AL.3, Y22D7AL.4, Y22D7AL.6, Y22D7AL.7, Y22D7AL.9, Y22D7AR.14, Y22D7AR.7, Y23H5A.2,
Y23H5B.12, Y23H5B.5, Y23H5B.7, Y23H5B.8, Y24F12A.1, Y25C1A.14, Y25C1A.6, Y25C1A.7, Y25C1A.8, Y26D4A.17, Y26D4A.21, Y26D4A.5, Y26E6A.2, Y26G10.6, Y27F2A.10, Y27F2A.9, Y2H9A.4, Y32B12A.4, Y32B12B.1, Y32B12B.2, Y32F6B.1, Y32G9A.11, Y32G9A.3, Y32G9B.1, Y34B4A.10,
Y34B4A.2, Y34B4A.7, Y34D9A.3, Y34D9A.7, Y34D9A.8, Y34F4.3, Y35H6.3, Y36E3A.2, Y37A1A.2, Y37A1A.4, Y37D8A.19, Y37D8A.2, Y37D8A.25, Y37D8A.4, Y37D8A.5, Y37D8A.6, Y37E11AL.4, Y37E11AL.5, Y37E11AM.3, Y37E11B.1, Y37E11B.2, Y37E11B.5, Y37E11B.6, Y37E11B.7, Y37E3.17,
Y37F4.1, Y37F4.2, Y37F4.3, Y37F4.4, Y37F4.5, Y37F4.6, Y37F4.8, Y37H2A.1, Y37H2A.11, Y37H2A.13, Y37H2A.14, Y37H2A.18, Y37H2A.7, Y37H2C.1, Y37H2C.4, Y37H9A.5, Y38A10A.11, Y38A10A.2, Y38C1AA.1, Y38C1AA.6, Y38C1AA.7, Y38C1BA.4, Y38C9B.3, Y38E10A.1, Y38E10A.2,
Y38E10A.20, Y38E10A.28, Y38E10A.3, Y38E10A.8, Y38E10A.9, Y38F1A.4, Y38F1A.7, Y38F1A.8, Y38F2AR.10, Y38F2AR.12, Y38F2AR.13, Y38F2AR.3, Y38F2AR.6, Y38H6A.1, Y38H6A.3, Y38H6A.5, Y38H6C.18, Y38H6C.20, Y38H6C.21, Y38H6C.23, Y38H6C.24, Y38H6C.4, Y38H6C.8, Y38H8A.12, Y38H8A.2,
Y38H8A.4, Y38H8A.7, Y39A1A.17, Y39A1A.18, Y39A1A.20, Y39A1A.21, Y39A1A.27, Y39A1A.3, Y39A3A.2, Y39A3A.3, Y39A3A.4, Y39A3B.1, Y39A3CL.3, Y39A3CL.4, Y39A3CL.7, Y39A3CR.5, Y39B6A.1, Y39B6A.10, Y39B6A.18, Y39B6A.25, Y39B6A.27, Y39B6A.3, Y39B6A.34, Y39B6A.37, Y39B6A.5,
Y39B6A.69, Y39B6A.9, Y39C12A.9, Y39E4A.1, Y39E4B.11, Y39E4B.13, Y39F10A.2, Y39F10C.2, Y39F10C.3, Y39G10AL.1, Y39G10AR.11, Y39G8B.1, Y39G8B.2, Y39G8B.7, Y39G8B.9, Y39G8C.2, Y39H10A.1, Y39H10A.4, Y39H10A.5, Y39H10B.2, Y39H10B.3, Y40B10A.4, Y40B10A.5, Y40B10A.9, Y40B1B.7,
Y40C7B.1, Y40C7B.3, Y40H7A.10, Y40H7A.2, Y40H7A.3, Y40H7A.4, Y41C4A.12, Y41C4A.17, Y41C4A.18, Y41C4A.21, Y41C4A.22, Y41C4A.9, Y41D4A.3, Y41D4A.6, Y41D4A.7, Y41D4B.1, Y41D4B.11, Y41D4B.15, Y41D4B.24, Y41D4B.4, Y41E3.18, Y41E3.19, Y41E3.22, Y41E3.461, Y41E3.6,
Y41E3.7, Y41G9A.6, Y42G9A.3, Y42H9AR.5, Y43B11AR.3, Y43C5A.2, Y43C5A.4, Y43D4A.1, Y43D4A.2, Y43D4A.3, Y43D4A.4, Y43E12A.3, Y43F11A.1, Y43F11A.4, Y43F4A.4, Y43F4B.10, Y43F8A.2, Y43F8B.10, Y43F8B.11, Y43F8B.13, Y43F8B.14, Y43F8B.19, Y43F8B.2, Y43F8B.20, Y43F8B.22,
Y43F8B.24, Y43F8B.25, Y43F8B.28, Y43F8B.29, Y43F8B.3, Y43F8B.7, Y43F8B.9, Y43F8C.11, Y43F8C.15, Y43F8C.16, Y43F8C.17, Y43F8C.23, Y43F8C.6, Y43F8C.9, Y43H11AL.1, Y44A6B.3, Y44A6D.5, Y44A6D.7, Y44E3A.1, Y45F10A.7, Y45F10B.13, Y45F10B.15, Y45F10B.59, Y45F10B.8, Y45F10D.14,
Y45F10D.15, Y45F10D.16, Y45F10D.6, Y45F10D.7, Y45F3A.1, Y45F3A.5, Y45F3A.8, Y45F3A.9, Y45G12C.1, Y45G12C.3, Y45G12C.4, Y45G12C.6, Y45G5AL.1, Y45G5AM.9, Y46D2A.3, Y46E12A.2, Y46E12A.3, Y46E12A.5, Y46E12BL.2, Y46E12BR.1, Y46G5A.14, Y46G5A.18, Y46G5A.20, Y46G5A.22, Y46G5A.23,
Y46G5A.28, Y46G5A.29, Y46G5A.34, Y46G5A.38, Y46G5A.7, Y46H3A.5, Y46H3C.4, Y46H3C.6, Y46H3C.7, Y46H3D.1, Y46H3D.8, Y47C4A.1, Y47D3A.1, Y47D3A.13, Y47D3A.20, Y47D3A.31, Y47D3A.32, Y47D3A.34, Y47D3B.12, Y47D3B.3, Y47D7A.11, Y47D7A.15, Y47D7A.2, Y47D7A.3, Y47D7A.6,
Y47D7A.7, Y47D7A.9, Y47D9A.1, Y47G6A.14, Y47G6A.19, Y47G6A.21, Y47G6A.3, Y47G6A.32, Y47G6A.5, Y47H10A.3, Y47H9B.2, Y47H9C.1, Y47H9C.12, Y47H9C.15, Y47H9C.8, Y47H9C.9, Y48A6B.8, Y48A6C.6, Y48B6A.13, Y48C3A.18, Y48C3A.5, Y48D7A.1, Y48E1B.3, Y48E1B.8, Y48E1C.1,
Y48E1C.2, Y48G10A.1, Y48G10A.2, Y48G10A.6, Y48G1A.2, Y48G1BR.1, Y48G1C.13, Y48G1C.6, Y48G1C.7, Y48G1C.8, Y48G8AL.16, Y48G8AL.7, Y48G9A.12, Y48G9A.6, Y48G9A.9, Y49A10A.2, Y49A3A.3, Y49A3A.4, Y49E10.10, Y49E10.16, Y49E10.27, Y49F6A.5, Y49F6B.12, Y49F6B.14, Y49F6B.2,
Y49F6B.6, Y49F6C.2, Y49F6C.7, Y49F6C.8, Y49G5B.1, Y4C6B.2, Y4C6B.4, Y50D4A.3, Y50D4B.1, Y50D4B.4, Y50D4C.6, Y50D7A.1, Y50D7A.11, Y50D7A.12, Y50D7A.8, Y50E8A.10, Y50E8A.11, Y50E8A.12, Y50E8A.2, Y50E8A.5, Y50F7A.2, Y51A2A.12, Y51A2B.16, Y51A2B.2, Y51A2B.4,
Y51A2B.5, Y51A2B.8, Y51A2B.9, Y51A2D.1, Y51A2D.18, Y51A2D.21, Y51A2D.8, Y51B9A.14, Y51B9A.5, Y51B9A.6, Y51B9A.7, Y51B9A.8, Y51F10.3, Y51H4A.1, Y51H4A.13, Y51H4A.2, Y51H4A.21, Y51H4A.23, Y51H4A.25, Y51H4A.5, Y51H4A.6, Y51H4A.8, Y51H4A.935, Y51H4A.936, Y51H4A.938,
Y51H7BR.4, Y51H7BR.7, Y51H7BR.8, Y51H7C.1, Y51H7C.12, Y51H7C.13, Y51H7C.15, Y51H7C.3, Y51H7C.8, Y51H7C.9, Y52B11A.10, Y52B11A.8, Y52B11B.1, Y52D5A.1, Y52D5A.2, Y52E8A.1, Y52E8A.6, Y53C10A.15, Y53C10A.6, Y53C12B.1, Y53F4B.14, Y53F4B.17, Y53F4B.18, Y53F4B.19, Y53F4B.23,
Y53F4B.36, Y53F4B.39, Y53F4B.43, Y53F4B.5, Y53F4B.62, Y53G8AL.1, Y53G8AL.3, Y53G8AL.4, Y53G8AM.4, Y53G8AM.6, Y53G8AM.7, Y53G8AM.8, Y53G8AR.1, Y53G8B.1, Y53G8B.2, Y53H1B.2, Y53H1B.4, Y53H1C.3, Y54E10A.10, Y54E10A.11, Y54E10BL.1, Y54E2A.10, Y54E2A.4, Y54E2A.5, Y54E2A.9,
Y54E5A.2, Y54E5A.8, Y54E5B.2, Y54F10AM.6, Y54F10AR.1, Y54F10AR.2, Y54F10BM.12, Y54F10BM.13, Y54F10BM.3, Y54F10BM.6, Y54G11A.1, Y54G11A.14, Y54G11A.17, Y54G11A.2, Y54G11A.3, Y54G11A.4, Y54G11A.9, Y54G2A.10, Y54G2A.11, Y54G2A.15, Y54G2A.16, Y54G2A.18, Y54G2A.19, Y54G2A.20, Y54G2A.21,
Y54G2A.24, Y54G2A.27, Y54G2A.28, Y54G2A.36, Y54G2A.38, Y54G2A.41, Y54G2A.45, Y54G2A.49, Y54G2A.50, Y54G2A.57, Y54G2A.72, Y54G2A.73, Y54G9A.5, Y54G9A.7, Y54H5A.2, Y55B1AL.1, Y55B1AR.3, Y55B1AR.4, Y55B1BL.1, Y55D5A.2, Y55F3AM.11, Y55F3AM.13, Y55F3AM.9, Y55F3BR.1, Y55F3BR.2,
Y55F3C.13, Y55F3C.4, Y55H10A.2, Y56A3A.31, Y56A3A.33, Y56A3A.7, Y57A10A.13, Y57A10A.14, Y57A10A.24, Y57A10A.27, Y57A10A.29, Y57A10A.3, Y57A10A.4, Y57A10A.5, Y57A10A.7, Y57A10A.8, Y57A10B.2, Y57A10B.7, Y57A10C.11, Y57A10C.9, Y57E12AL.1, Y57E12AL.6, Y57E12B.1, Y57G11A.4, Y57G11A.5,
Y57G11B.2, Y57G11C.1130, Y57G11C.1143, Y57G11C.1144, Y57G11C.14, Y57G11C.20, Y57G11C.23, Y57G11C.3, Y57G11C.30, Y57G11C.31, Y57G11C.33, Y57G11C.38, Y57G11C.40, Y57G11C.46, Y57G11C.499, Y57G11C.5, Y57G11C.51, Y57G11C.7, Y57G7A.1, Y57G7A.11, Y57G7A.5, Y57G7A.6, Y57G7A.8, Y58A7A.1, Y58A7A.3,
Y58A7A.4, Y58A7A.5, Y59A8B.12, Y59A8B.19, Y59A8B.21, Y59A8B.25, Y59A8B.8, Y59C2A.1, Y59E1B.1, Y59E9AL.36, Y59E9AL.4, Y59E9AR.1, Y59E9AR.2, Y59H11AR.4, Y5F2A.4, Y5H2A.4, Y5H2B.3, Y60A3A.16, Y60A3A.19, Y60A3A.23, Y60A3A.25, Y60A9.1, Y60A9A.1, Y60C6A.1, Y61A9LA.12,
Y61A9LA.3, Y62E10A.13, Y62E10A.19, Y62E10A.6, Y62F5A.9, Y62H9A.10, Y62H9A.11, Y62H9A.14, Y62H9A.4, Y62H9A.8, Y62H9A.9, Y64G10A.1, Y64G10A.10, Y64G10A.7, Y64H9A.2, Y65A5A.1, Y65A5A.24, Y65B4A.2, Y65B4A.4, Y65B4A.7, Y65B4A.8, Y65B4A.9, Y65B4BL.4, Y65B4BL.7, Y65B4BR.1,
Y66A7A.4, Y66A7A.9, Y66C5A.2, Y66D12A.1, Y66D12A.11, Y66D12A.13, Y66D12A.24, Y66D12A.3, Y66D12A.6, Y66D12A.8, Y67A10A.15, Y67A10A.2, Y67A10A.7, Y67D2.5, Y67D8C.1, Y67D8C.2, Y67D8C.6, Y67D8C.9, Y67H2A.7, Y68A4B.3, Y69A2AL.2, Y69A2AR.1, Y69A2AR.14, Y69A2AR.18, Y69E1A.1,
Y69E1A.5, Y69F12A.1, Y69H2.15, Y69H2.9, Y6B3B.7, Y6E2A.1, Y6E2A.4, Y6E2A.7, Y6G8.2, Y6G8.6, Y70C5A.2, Y70C5A.3, Y70C5B.1, Y70C5B.2, Y70G10A.3, Y71A12B.12, Y71A12B.15, Y71A12B.23, Y71A12B.3, Y71A12B.8, Y71A12C.2, Y71F9AL.1, Y71F9AL.10, Y71F9AR.2, Y71F9B.15,
Y71F9B.9, Y71G10AR.1, Y71G10AR.4, Y71G12B.13, Y71G12B.22, Y71G12B.28, Y71G12B.31, Y71G12B.35, Y71G12B.38, Y71G12B.5, Y71G12B.7, Y71H2AL.2, Y71H2AM.1, Y71H2AM.12, Y71H2AM.20, Y71H2AM.25, Y71H2AM.3, Y71H2AM.6, Y71H2B.11, Y71H2B.2, Y71H2B.4, Y72A10A.1, Y73B3A.1, Y73B3A.10, Y73B3A.11,
Y73B3A.13, Y73B3A.16, Y73B3A.18, Y73B3A.21, Y73B3A.3, Y73B3A.4, Y73B6A.1, Y73B6A.2, Y73B6A.3, Y73B6A.6, Y73B6BL.22, Y73B6BL.27, Y73B6BL.270, Y73B6BL.28, Y73B6BL.31, Y73B6BL.37, Y73B6BL.44, Y73B6BL.45, Y73C8B.1, Y73C8B.2, Y73C8B.5, Y73C8C.10, Y73C8C.12, Y73C8C.3, Y73E7A.1,
Y73E7A.5, Y73F4A.1, Y73F4A.2, Y73F4A.3, Y73F8A.13, Y73F8A.15, Y73F8A.20, Y73F8A.22, Y73F8A.23, Y73F8A.33, Y73F8A.35, Y73F8A.36, Y74C10AR.2, Y75B12B.1, Y75B12B.11, Y75B12B.13, Y75B12B.8, Y75B7B.2, Y75B8A.13, Y75B8A.18, Y75B8A.19, Y75B8A.28, Y75B8A.32, Y75B8A.33, Y75B8A.37,
Y75B8A.39, Y75B8A.6, Y75B8A.7, Y75D11A.1, Y75D11A.2, Y75D11A.6, Y76B12C.4, Y76B12C.6, Y76B12C.9, Y77E11A.12, Y77E11A.16, Y77E11A.8, Y79H2A.12, Y79H2A.2, Y79H2A.3, Y7A5A.1, Y7A5A.13, Y7A5A.2, Y7A5A.20, Y7A5A.3, Y7A5A.5, Y7A5A.6, Y7A9A.1, Y81B9A.2, Y81B9A.3,
Y81G3A.1, Y81G3A.2, Y81G3A.6, Y82E9BL.1, Y82E9BL.18, Y82E9BL.2, Y82E9BL.3, Y82E9BR.1, Y82E9BR.10, Y82E9BR.22, Y82E9BR.3, Y82E9BR.5, Y82E9BR.6, Y82E9BR.7, Y82E9BR.8, Y82E9BR.9, Y87G2A.1, Y87G2A.16, Y87G2A.18, Y87G2A.19, Y87G2A.2, Y8A9A.3, Y8A9A.4, Y92H12A.5, Y92H12BL.1,
Y92H12BL.4, Y92H12BL.5, Y92H12BR.3, Y92H12BR.4, Y94A7B.11, Y94H6A.10, Y94H6A.3, Y94H6A.5, Y94H6A.7, Y95B8A.2, Y95B8A.6, Y95D11A.1, Y95D11A.3, Y97E10AL.1, Y97E10AR.2, Y97E10AR.3, Y97E10C.1, Y9C12A.1, Y9C2UA.1, Y9C2UA.2, Y9C9A.16, Y9C9A.5, Y9C9A.8, Y9D1A.2, yars-1,
yif-1, yju-2, ykt-6, ymel-1, yop-1, zak-1, ZC123.1, ZC13.1, ZC132.2, ZC132.3, ZC132.8, ZC15.1, ZC15.5, ZC155.2, ZC155.4, ZC168.2, ZC178.2, ZC190.10, ZC190.5, ZC190.7, ZC190.8, ZC190.9, ZC196.2, ZC196.8, ZC196.9,
ZC204.12, ZC204.13, ZC204.14, ZC204.17, ZC204.6, ZC21.10, ZC21.6, ZC21.8, ZC239.17, ZC239.2, ZC239.22, ZC239.4, ZC239.6, ZC247.2, ZC262.1, ZC262.4, ZC262.5, ZC266.1, ZC302.3, ZC328.5, ZC373.3, ZC376.8, ZC395.4, ZC404.1, ZC412.10,
ZC412.4, ZC412.5, ZC412.8, ZC416.2, ZC434.10, ZC434.3, ZC434.9, ZC443.1, ZC443.7, ZC449.2, ZC449.4, ZC449.5, ZC455.1, ZC477.2, ZC477.4, ZC477.7, ZC487.1, ZC504.1, ZC506.1, ZC513.1, ZC513.14, ZC518.4, ZC53.2, ZC53.4, ZC581.10,
ZC581.2, ZC581.7, zeel-1, zer-1, zfp-2, zfr-1, zfyv-19, zgpa-1, zhit-3, zhp-1, zig-11, zig-12, zig-4, zig-5, zig-6, zig-7, zim-3, zip-1, zip-10, zip-12, zip-2, zip-3, zip-4, zip-5, zip-6,
zip-9, zipt-1, zipt-11, zipt-16, zipt-2.2, zipt-2.4, zipt-3, zipt-7.2, ZK1010.10, ZK1025.2, ZK1025.3, ZK1025.8, ZK105.1, ZK105.11, ZK105.3, ZK1053.1, ZK1053.3, ZK1053.4, ZK1053.6, ZK1055.3, ZK1055.4, ZK1055.6, ZK1086.3, ZK1098.12, ZK1098.2,
ZK1098.6, ZK112.5, ZK1127.12, ZK1127.4, ZK1127.5, ZK1128.3, ZK1128.7, ZK1193.3, ZK121.2, ZK1225.2, ZK1225.4, ZK1225.5, ZK1240.1, ZK1240.11, ZK1240.2, ZK1240.4, ZK1240.6, ZK1240.8, ZK1248.15, ZK1248.17, ZK1248.20, ZK1248.4, ZK1248.5, ZK1251.3, ZK1290.1,
ZK1290.11, ZK1290.14, ZK1290.15, ZK1290.7, ZK1307.1, ZK1307.2, ZK1307.3, ZK1307.4, ZK1307.7, ZK1320.11, ZK1320.13, ZK1320.7, ZK1320.9, ZK1321.1, ZK154.1, ZK177.2, ZK177.3, ZK177.9, ZK180.6, ZK180.8, ZK185.1, ZK218.1, ZK218.11, ZK218.3, ZK218.4,
ZK218.7, ZK218.8, ZK228.10, ZK250.2, ZK262.19, ZK262.4, ZK265.7, ZK285.2, ZK287.4, ZK353.10, ZK353.2, ZK353.3, ZK353.4, ZK353.9, ZK354.3, ZK354.6, ZK354.7, ZK354.8, ZK354.9, ZK355.3, ZK355.8, ZK380.4, ZK380.5, ZK381.58, ZK418.10,
ZK418.2, ZK418.7, ZK430.5, ZK470.14, ZK470.2, ZK470.6, ZK484.3, ZK484.7, ZK507.1, ZK512.1, ZK512.11, ZK512.2, ZK512.4, ZK512.7, ZK524.4, ZK54.3, ZK546.2, ZK546.4, ZK546.5, ZK546.7, ZK563.2, ZK563.7, ZK593.9, ZK6.6, ZK6.8,
ZK616.1, ZK616.3, ZK616.61, ZK622.4, ZK622.5, ZK632.10, ZK632.12, ZK632.14, ZK632.4, ZK637.12, ZK637.15, ZK662.5, ZK662.6, ZK666.1, ZK666.11, ZK666.12, ZK666.14, ZK666.15, ZK669.2, ZK673.1, ZK673.11, ZK673.2, ZK673.4, ZK673.5, ZK673.6,
ZK682.7, ZK686.1, ZK686.3, ZK686.5, ZK686.6, ZK688.10, ZK688.12, ZK688.5, ZK697.1, ZK697.8, ZK721.3, ZK721.4, ZK757.1, ZK783.5, ZK783.7, ZK795.2, ZK795.3, ZK809.9, ZK813.2, ZK813.3, ZK813.4, ZK813.5, ZK816.1, ZK816.3, ZK822.10,
ZK822.9, ZK829.1, ZK829.7, ZK829.9, ZK84.1, ZK84.2, ZK849.6, ZK856.11, ZK856.16, ZK856.18, ZK858.2, ZK858.6, ZK863.1, ZK867.2, ZK892.3, ZK892.4, ZK892.6, ZK896.1, ZK896.4, ZK896.5, ZK899.1, ZK899.5, ZK899.7, ZK909.7, ZK930.4,
ZK938.10, ZK938.3, ZK970.8, ZK973.1, ZK973.11, ZK973.9, ZK993.2, ZK994.6, zmp-1, zmp-3, zmp-5, znf-236, znf-474, znf-593, znf-598, znf-622, znf-706, znf-782, znfx-1, ztf-11, ztf-13, ztf-14, ztf-15, ztf-17, ztf-2,
ztf-20, ztf-22, ztf-29, ztf-7, zwl-1, zyg-1, zyx-1
